Organism: Homo sapiens
Source: DSigDB
Evidence: text mining of abstracts

Genes named with it (177):
- AATF: PMID 24600569, 21149866, 20684482, 20733503, 20733503, 24052154
- ABCA1: PMID 21784148, 23663780, 23353902, 23199416, 22358066, 22358066
- ACHE: PMID 22960127, 20661756, 23026061, 23289117, 24132508, 22778074
- ACKR5: PMID 20132473, 22236481, 24759789, 21377524, 21377524, 21262246
- AGRP: PMID 20843996, 21389639, 22832535, 21036188, 20032461, 22554475
- AGT: PMID 22016534, 23002791, 23002791, 19887855, 24028220, 22565127
- AKR1B1 (aldo-keto reductase family 1 member B): PMID 21801726, 24269497, 22499507, 22830442, 20719434, 22776422
- ALB (albumin): PMID 21574095, 19360856, 22822164, 24048966, 24252379, 21569531
- APLNR (apelin receptor): PMID 23086141, 23086141, 24411164, 24411164, 24798037
- APOE: PMID 22189452, 24523481, 22232000, 24623839, 23717502
- APP: PMID 23010934, 21829755, 23301030, 22127389, 21751079, 21751079
- ARTN: PMID 23342033, 21347437, 23285257, 21160171, 22832183, 21141500
- ATP8A2: PMID 21349309, 23294884, 24123181, 23313973, 20510877, 20180019
- AURKB: PMID 21560335, 20346990, 21870155, 22147018, 22647273, 21182828
- AVPR1A: PMID 24631307, 20874763, 24829502, 22849330, 22849330, 24654684
- AVPR1B: PMID 20846299, 20874763, 23580725, 24331779, 20472052, 24654684
- BBS9: PMID 22010246, 21715433, 21112348, 22384262, 23801153, 22446688
- BCL2: PMID 24605996, 22511917, 22525658, 24516842, 20015838, 23381833
- BDNF-AS: PMID 20645779, 21430148, 21420441, 21986359, 22244747, 22216057
- BMAL1 (basic helix-loop-helix ARNT like 1): PMID 23211520, 21721861, 22622901, 21771885, 20395208, 24663672
- BORA: PMID 21889525, 24637740, 23688920, 24377755, 21394633
- CA3: PMID 20848608, 23333161, 22266288, 20307586, 22701737, 21768732
- CACNA1S: PMID 22981664, 22981664, 22210395, 23159706, 22936032, 22253414
- CASP3: PMID 22812002, 23010934, 21514330, 22923091, 22525658, 24516842
- CBL: PMID 22253428, 21822420, 22713549, 23663780, 21352843, 22665165
- CCK: PMID 20347877, 21239462, 22227312, 24478650, 22554475, 24234420
- CD4: PMID 21429183, 22722062, 24904343, 21308636, 20852095, 20217640
- CD8A: PMID 21429183, 22722062, 24904343, 23164951, 21098225, 20852095
- CDCA7L: PMID 22691868, 24782729, 24465980, 24169562, 23849404, 20536684
- CDT1: PMID 22702373, 22702373, 22702373, 20881247, 20735798, 20735798
- CEACAM1: PMID 21722764, 22201948, 22173247, 20427484, 20541046, 24302625
- CFB: PMID 23906223, 20521728, 24706975, 20533863, 24476563, 23472026
- CNR1: PMID 22138156, 22331883, 24814135, 19590959, 23493814, 20702575
- COMT (catechol-O-methyltransferase): PMID 22940457, 22192380, 24490859, 24490859, 24490859
- CORT: PMID 21219328, 22171022, 22047668, 20850442, 20533862, 23851039
- COX8C: PMID 20521385, 23458502, 24272593, 21132813, 20338209, 21559428
- CPB1: PMID 21467193, 23062999, 20798244, 24303173, 21585422, 22765982
- CRH (corticotropin releasing hormone): PMID 21781958, 23022552, 19896506, 21248141, 19939573, 21387128
- CRHR2: PMID 23321399, 21376756, 21168912, 22290119, 21977046, 22191943
- CRY1: PMID 24386234, 23211520, 21771885, 23085516, 22593546, 22891630
- CRY2: PMID 24386234, 21771885, 23085516, 22593546, 22891630
- CSF2: PMID 23376740, 20534887, 23082795, 23379435, 23379435, 24685581
- CYCS: PMID 20020182, 23149620, 22040567, 20969897, 24657462
- CYGB: PMID 23257834, 21303945, 22681886, 22975514, 22285601, 20016029
- CYP11A1: PMID 21303945, 24580729, 22004954, 20627497, 21083631, 22538126
- CYP17A1: PMID 22753092, 22249003, 24622837, 20420936, 23856460, 24714196
- CYP21A2: PMID 22333211, 24580729, 21824204, 20924223, 24622837, 24622837
- CYP2B6: PMID 23658888, 20016029, 23962689, 20032461, 21742037, 24560773
- CYP2C8: PMID 22869351, 22253426, 24051135, 23924605, 23924605, 21742037
- CYREN (cell cycle regulator of NHEJ): PMID 22926714, 24632523, 22323782, 20878969, 21700585, 24042478
- DCX: PMID 23644183, 21553256, 21862224, 19452518, 21488984, 23098799
- DDR2: PMID 24952267, 24657739, 22173000, 21795640, 22728102, 24287720
- DECR1: PMID 20109439, 21945397, 21440566, 23415904, 24381176, 20970480
- DLX3: PMID 21925645, 24139910, 24139910, 24472498, 23315312, 23672796
- EPHB2: PMID 21676529, 21730055, 23794137, 24478650, 21199868, 20969897
- EREG: PMID 21392135, 22192617, 20298458, 20298458, 20348154, 21715713
- ESR1: PMID 22562172, 22499507, 22830442, 20542113, 22776422, 22033279
- ESR2: PMID 22192617, 20298458, 20348154, 19953342, 20634518, 22649380
- FDX1: PMID 20392192, 23813803, 21160171, 21412222, 21092743, 24582760
- FST: PMID 21598024, 22198054, 23853655, 22381469, 21147096
- G6PC1: PMID 22123261, 22778074, 22778074, 20427484, 22832337, 22832337
- GAD2: PMID 23206875, 20185764, 24478650, 22245561, 24269337
- GCG (glucagon): PMID 22177947, 24912936, 22823867, 20431263, 22396449, 20413910
- GCH1: PMID 21907243, 21570400, 20034458, 23937971, 24244817, 22450800
- GFAP: PMID 21198981, 21861635, 22507567, 23224599, 21514330, 21062430
- GGH: PMID 22612533, 23304210, 23572539, 24640766, 22160539, 24366191
- GHSR: PMID 24684160, 24484650, 24484650, 23676213, 22521145, 20372824
- GINS1: PMID 23321013, 20650768, 22147018, 20427484, 24410866
- GLP1R: PMID 22177947, 20413910, 24530259, 24731096, 24423471
- GPX1: PMID 22988821, 21256900, 21616066, 24061129, 24476563, 21215418
- GRIA1: PMID 20869354, 21965192, 20050994, 22334120, 23409035, 22035567
- GRIN2A: PMID 24308441, 21532962, 20309729, 22069501, 22426399, 22245561
- GRIN2B: PMID 24308441, 20309729, 23376488, 24051277, 24690172, 23889203
- GRM2: PMID 23578563, 20869354, 21965192, 23022081, 19890264, 24205365
- GRM5: PMID 22686184, 22686184, 24618816, 20600666, 23409035, 25019607
- HBB: PMID 21076106, 22274754, 22592456, 24706975, 19967445, 23472026
- HESX1: PMID 21821286, 21396964, 24444667, 19782125, 24495603, 20347964
- HSD11B1: PMID 23658016, 21833773, 21833773, 20801866, 24176236, 24172849
- HSD11B2: PMID 21879473, 21530661, 21722764, 20678573, 24586766, 20495186
- HSPA2: PMID 22632404, 23352936, 23770205, 22387859, 23851625, 24246250
- HSPA4: PMID 24498968, 21515294, 20127047, 22533311, 20398736, 22036750
- HSPB2: PMID 24560020, 22647273, 24228063, 24490859, 23327006
- HTR4: PMID 19740091, 22561232, 20114057, 23606797, 21160468, 22555868
- HTT: PMID 19782704, 21463019, 24427124, 20371729, 20371729, 19823806
- ICAM1 (intercellular adhesion molecule 1): PMID 25002839, 22249483, 21726612, 24685581, 22428781, 22428781
- IDE: PMID 23352317, 19929311, 23199416, 24523822, 24348341, 20969897
- IFNG: PMID 20516260, 24605034, 20089700, 20004715, 20004715, 23163147
- IGF1 (insulin like growth factor 1): PMID 21550729, 23454400, 23323826, 24816445, 20190231, 20483644
- IGFBP1: PMID 20347065, 20347065, 20383228, 22813995, 22472282, 23480228
- IL10: PMID 23873594, 24461377, 20127047, 20888127, 23164949, 20599998
- IL12B: PMID 21484271, 21730055, 21925262, 24312665, 24312665
- IL13: PMID 24776388, 22182666, 22656186, 23324285, 23019962, 23644142
- IL1B: PMID 20026014, 20136688, 20470889, 22876726, 20560827, 20303405
- IL2: PMID 24448466, 22982714, 21821638, 21821638, 24605034, 21489947
- IL4: PMID 20440572, 20599998, 20560827, 21299352, 21235592, 23794035
- IL5: PMID 24687160, 24687160, 23324285, 23019962, 23644142
- IL6: PMID 21854165, 23873594, 21438787, 21216156, 21216156, 21861635
- INS: PMID 21742017, 20347065, 21695394, 23740556, 23352317, 23656740
- INSR: PMID 19929311, 21315737, 20975259, 19953342, 22265867, 23181759
- IRF6: PMID 19816771, 23270703, 24124122, 21377501, 19944726, 24312647
- IRS4: PMID 22995397, 21852082, 23340252, 23340252, 23912035
- ISYNA1: PMID 20650768, 20026014, 23010934, 20398736, 24467609, 21489947
- KISS1: PMID 23219969, 21387128, 20881239, 23069671, 23069671, 24708241
- LDHA: PMID 23964992, 22812002, 23776255, 24560020, 22044052, 21933994
- LEP: PMID 21742017, 21821286, 21199663, 23035922, 24924345, 19748595
- LEPR: PMID 20212497, 19902349, 19649701, 24007473, 20975259, 24464021
- LIPE: PMID 25061560, 25061560, 23566157, 20943959, 23794137, 20920329
- MADD: PMID 23034256, 23034256, 24155262, 19503019, 19931358, 22962254
- MAOB: PMID 23321813, 22213821, 24333411, 24333411, 24617015, 20566438
- MAPK3: PMID 22612533, 21929693, 22435055, 22137886, 19733225, 23838013
- MC2R (melanocortin 2 receptor): PMID 22444976, 24636511, 23178164, 20144979, 22700193
- MC4R: PMID 22176700, 22176700, 24289264, 22061427, 24636506, 24636506
- MPO: PMID 21717086, 24358352, 24262066, 20196924, 20615224, 20363597
- MTG1: PMID 23562194, 21964320, 25014196, 21309957, 24126181
- MTR (5-methyltetrahydrofolate-homocysteine methyltransferase): PMID 20512905, 20135342, 22252103, 21807067, 20833196, 23886782
- MZB1: PMID 23062748, 21438773, 25001965, 25001965, 23657440, 24845172
- NDOR1: PMID 24308441, 21190219, 23159706, 22426399, 25019607, 22245561
- NELFCD: PMID 23255172, 20156427, 25002839, 24036270, 21093579, 24636497
- NFKB2: PMID 22043926, 20205557, 20399847, 22527859, 21150911, 23286672
- NGF: PMID 20639260, 22672302, 20851112, 22131171, 22832183, 19945476
- NONO: PMID 23438372, 23582312, 21643998, 20846299, 23908316, 21509501
- NPY: PMID 22484690, 22257065, 24682105, 25061562, 22404240, 20346990
- NR3C1: PMID 22503140, 24117520, 21317383, 21223994, 20536914, 22917621
- NR3C2: PMID 24026346, 21775332, 19857931, 22024815, 21584742, 22010640
- NR4A1: PMID 21704088, 21872640, 22950049, 22041182, 21824204, 19953342
- NR5A1: PMID 23921913, 23178164, 21129436, 21824204, 21913902, 21913902
- NRG1: PMID 22450046, 23022220, 23022220, 21620900, 21620900, 21829755
- NSG1: PMID 24148811, 19833863, 24339278, 19674922, 21536883
- OXTR (oxytocin receptor): PMID 24183103, 20403087, 19948175, 24129263, 24882165
- P2RY2: PMID 24167611, 19782704, 21463019, 24427124, 20371729, 25004389
- PAF1: PMID 21191001, 24898842, 22160542, 24303136, 23485866
- PALS2: PMID 23921913, 23178164, 20181832, 20829614, 20615224, 21195129
- PCK1: PMID 23303320, 22864022, 24176236, 21052977, 20844005, 24740266
- PCNA: PMID 24060822, 20550879, 22280973, 20727388, 23049985, 20558007
- PER2: PMID 21547532, 22570380, 22209286, 21458659, 20422314, 21721861
- PGAP3: PMID 20130198, 22098455, 21163331, 20004704, 20649850, 24065704
- PGR: PMID 22781657, 24444715, 24642683, 24530653, 21715713, 21681646
- PHETA1: PMID 20036877, 24184591, 23794035, 21808064, 22940203, 24779037
- PLA2G7: PMID 23608736, 21136520, 22610366, 20849864, 24946696, 21814183
- PNPLA3: PMID 20193686, 24190042, 23038015, 21839076, 24184591, 23290636
- POLD4: PMID 22051944, 21310268, 21734649, 20423718, 22952879, 20160127
- POMC: PMID 20164342, 22708068, 20298695, 21352836, 23486582, 24397592
- PPARG: PMID 22503727, 22044872, 23056375, 21441982, 21647420, 21032898
- PPT1 (palmitoyl-protein thioesterase 1): PMID 22019828, 22033279, 20210847, 24128867, 20348154, 19909753
- PRG4: PMID 21903114, 20338173, 19646447, 24605825, 21715713, 21715713
- PRL: PMID 20331990, 22020257, 22673661, 22750538, 21247953, 21763694
- PTGS1: PMID 20034541, 20521386, 23612418, 24498797, 24498797, 20451580
- PTK2B: PMID 24204984, 22995397, 21315737, 23818519, 23818519, 24657462
- REXO1L1P (REXO1 like 1, pseudogene): PMID 23864508, 21616066, 24061129, 23015333, 22154133, 20063054
- RHO: PMID 24658072, 22264613, 23151476, 20529586, 21044678
- RNASEH2A: PMID 22728428, 23663780, 20969651, 24517140, 22952879, 22358066
- RPS19: PMID 20565762, 21750897, 23968228, 22950049, 23827168, 20384817
- SERPINA6: PMID 21828178, 20600040, 21279653, 20223237, 20362578, 24188885
- SLC22A2: PMID 23763587, 23280813, 22584475, 20962061, 23050869
- SLC22A3: PMID 22697089, 23694905, 23694905, 21068324, 21068324, 22584475
- SLC25A20 (solute carrier family 25 member 20): PMID 20087885, 22895724, 22701737, 21768732, 22257065, 24513633
- SLC6A3: PMID 22542673, 23916758, 23536223, 20689940, 24200620, 22820237
- SLC7A1: PMID 20709066, 21515294, 22560984, 21822420, 22771318, 25037646
- SOD1: PMID 20709066, 21515294, 23864508, 22771318, 21215418, 23216213
- SST: PMID 23630299, 22634958, 22135911, 22106159, 21448417, 19761802
- SSTR2: PMID 23434929, 23434929, 23630299, 22106159, 22106159
- STAR: PMID 22849840, 21376782, 21303945, 22681886, 22622901, 22004954
- STX2: PMID 22464182, 21798262, 24009830, 21598024, 23727174, 21147096
- SYP: PMID 20035832, 21336544, 23928361, 24318482, 24816445, 22035567
- TACR2: PMID 22421629, 22465454, 24103891, 20394311, 23022552, 24055356
- TAT: PMID 24319742, 22778074, 20674316, 22465009, 22832337
- THOC1: PMID 20230861, 23626528, 24878317, 23467071, 20138076, 20381472
- TLR2: PMID 22175701, 21291319, 21536123, 23850672, 23850672, 22841997
- TLR4: PMID 21491326, 21242794, 21753052, 21753052, 19908141, 19908141
- TNF: PMID 22561136, 22561136, 24398264, 24421357, 23948476, 20026014
- TRAPPC9: PMID 23694762, 20846531, 20846531, 23775979, 20656015, 24283209
- TRH: PMID 22464182, 22960404, 22061427, 24464021, 24605825, 20338209
- TSHR: PMID 23060860, 23060860, 20853513, 20853513, 20853513
- TSPAN1: PMID 23829597, 24111919, 20070865, 22107703, 24135941, 22930269
- TYRP1: PMID 23169006, 21325249, 20861076, 24969724, 24969724, 22428781
- ZNF234: PMID 22465454, 23023726, 20022933, 19835936, 24618807, 19931358
- ZRSR2: PMID 23321399, 21168912, 22734681, 21463663, 24611993, 24161414

Compound: CORTICOSTERONE
